Organism: Mus musculus
Source: Gene Ontology annotations
Aspect: molecular function
Evidence codes: IBA biological aspect of ancestor; IEA electronic annotation; ISO sequence orthology

Genes annotated directly (1):
- Il4ra: enables, IBA; IEA; ISO

GO term: interleukin-4 receptor activity
Combining with interleukin-4 and transmitting the signal from one side of the membrane to the other to initiate a change in cell activity.
Identifier: GO:0004913
Synonyms: IL-4 receptor activity; IL-4R
Parent terms: is a cytokine receptor activity
